Set: mitotic spindle elongation (GO:0000022)
Species: Drosophila melanogaster
Database: FlyEnrichr library GO Biological Process 2018
Set type: genes annotated to a Gene Ontology biological process

Genes (9):
Cdc14, chb, pav, Rok, DCTN1-p150, msps, ncd, Eb1, Mgtor
